# ZNF766 (zinc finger protein 766)

Organism: Homo sapiens
Source: ChEA3 tissue library, endocrine glands
Content: genes co-expressed with the factor in samples of this tissue

Co-expressed genes (300):
KCNK6, TFAP4, CDHR4, TMEM105, ABHD1, NIBAN3, TMEM212, RHBG, SLC35A3, TSPAN10, PTPN2, FCHO1, TTC7B, CNR2, MS4A2, CXCR2, PRORSD1P, ZNF568, ADRA1A, SLC11A1, DDX19A, DNASE1, PDCD6IPP2, AC022210.2, LINC02210,
EFCAB11, SNRPG, OLAH, PGA3, PAAF1, NBR2, HOATZ, KCNJ6, PNPLA1, A2ML1, RP5-1000K24.2, ZNF554, DRAXIN, SCLY, SFXN5, FGD5P1, RP11-286N22.8, TBX4, ZNF716, AP006285.1, AP006285.2, ZNF382, GHR, SLC25A16, AC004953.1,
NDE1, XKR9, C2CD3, C5AR2, MTATP6P2, CTD-2206N4.4, C16orf54, RP11-267J23.1, RPS6P20, PGBD4, RCSD1, THAP6, HMGB1P8, ZNF611, RP11-1348G14.1, NRDE2, MX2, C1orf174, TMEM266, ZNF843, RND1, RASGRP4, RPS3AP46, AC005154.7, DAND5,
LHFPL5, AGBL3, CFAP92, ZNF549, ZNF70, RASGRP3, TRAPPC4, RP11-613M5.2, TMEM91, LRRC36, ZKSCAN3, SNRPD1, DFFB, ZNF283, CEP44, PCDHB1, CHST12, COX7B, BPIFB1, USP27X, CTRC, CEACAM5, CCDC170, SKA1, RPS6KA5,
CTB-50L17.14, C2orf68, MTCO1P11, AC012454.4, SLC6A14, INPP5B, NPFFR1, GTF2IRD2, MS4A10, C11orf98, SSTR2, FBXL18, UEVLD, ZNHIT3, B3GALT1, PRELID2, ZNF850, BEST1, COMMD1, CDH17, FAM227A, EEF1AKMT3, SCN2B, ZNF527, FBXO48,
CCDC30, SFI1, RHOXF2B, KRT42P, RP11-713H12.1, KCNJ3, CPT1C, CCN5, CHST6, RPGRIP1L, ZNF561, ZNF333, MTND4LP30, SLC60A2P1, CA6, MTFMT, FAAP24, ZNF788P, CTD-3088G3.8, RP4-775C13.1, SMAD5, SGO2, POMP, PPP3CA, AC009967.3,
ABCC6, KCNB1, ZNF699, CDH12, DISP2, RPL7AP14, BRICD5, OST4, GGPS1, TYW5, RP11-452N17.1, VIPR2, LDLRAD2, USP8, KIR3DX1, AP4S1, SPN, MAB21L3, HNRNPA1P3, BTNL9, PALS2, LRRC10, HNRNPA1P54, ELMOD1, UBE2Q2P1,
ZNF714, ASAH2B, TDRD12, APOBEC3D, TCAF2, MYO15A, LCMT2, AL645728.1, CSMD1, RP11-2I17.1, CCNI2, PSMG4, ANKS4B, ASMT, FPR2, RPL21P18, AKR1B10, ZNF544, GK5, ZNF835, POMK, PEX26, RTBDN, MTO1, TPH1,
ZNF793, NXNL2, BNIPL, GPR173, ABCB9, ANKRD44, SRPK3, CCDC15, CD84, TREX1, CAPN12, POU2AF1, TMEM106A, TBP, FAM124A, NIFK, CYP4F30P, CDIN1, UGT1A4, SEC61G, SERPINB13, FMO3, KRT26, CNKSR3, PLEKHH2,
MARVELD2, THEMIS, OR4L1, AC006499.6, LANCL3, DPH6, MTND2P31, ZNF583, TP53AIP1, RP5-1121H13.1, GEMIN2, KARS1P3, KIN, DISC1, CDKL4, CMC2, PRSS27, ZNF26, PLEKHM1P1, LIN28A, LSM6, RP11-483G21.3, PEAK3, CD226, KIRREL2,
RP11-229P13.2, GP5, RSRC1, PCDHGA6, RP11-730A19.5, PARP15, DACT3, KAT7, CHAD, AGO3, PKD1L2, NAT16, FBXL8, SLCO1A2, PODNL1, ZFR2, ZNF90P3, KCNA7, AC005251.3, RP11-343C2.9, VNN2, NAALADL2, RP11-302B13.5, LRMDA, RP11-44D5.1,
WDR31, RP3-499B10.3, POLR2J3, SEZ6, GTF2H2B, RRN3P3, AC005281.1, MPP4, COG8, L2HGDH, MTCO1P40, SLC35E3, TMEM134, GPM6A, HMGN2P46, RP11-722G7.1, ZNF200, YIPF4, GAPDHP72, GLB1L3, RP5-1063M23.3, KLF2P4, RP11-577H5.5, HS3ST1, RIPOR2
